Organism: Xenopus tropicalis
Source: Alliance of Genome Resources disease annotations
Evidence codes: IEA electronic annotation

Associated genes (1):
- map1b (microtubule associated protein 1B): implicated via orthology, IEA based on MAP1B (Hsa), Map1b (Mmu)

Disease: autosomal dominant nonsyndromic deafness 83
An autosomal dominant nonsyndromic deafness that has material basis in heterozygous mutation in the MAP1B gene on chromosome 5q13.
Identifier: DOID:0070609
Synonyms: DEAFNESS, AUTOSOMAL DOMINANT 83; DFNA83; HEARING LOSS, AUTOSOMAL DOMINANT 83
Parent terms: is a autosomal dominant nonsyndromic deafness
